# TG(22:2(13Z,16Z)/18:1(11Z)/20:5(5Z,8Z,11Z,14Z,17Z))

Organism: Homo sapiens
Source: Harmonizome dataset HMDB Metabolites of Enzymes
Set type: metabolite
Association: protein-metabolite associations by manual literature curation
Measurement: association by literature curation

Genes (34):
LIPF APOC3 CES1 CD36 CPT2 PNPLA4 CEL MOGAT3 P4HB DGAT2 LPL MGLL APOE CPT1A PNPLA3 MOGAT1 CETP DGAT1 LIPC SLC27A1 APOA4 MTTP PLB1 APOA1 CPT1B
PNLIPRP2 LIPA PNLIP LIPG PNLIPRP1 APOB APOA5 LIPE MOGAT2

Link: http://www.hmdb.ca/metabolites/HMDB54437
